Cell type: Smooth muscle cells, Placenta
Species: Homo sapiens
Database: ScType database
Tissue: Placenta

Expressed markers (15):
ADAMTS20, COLEC10, RP11-162G9.1, AC020571.3, RP11-123O22.1, AFF2, SCN11A, COX4I2, GPR20, HIGD1B, FAM162B, KCNK17, AGTR1, CDH19, WNT3A
